Organism: Sus scrofa
Source: Gene Ontology annotations
Aspect: biological process
Evidence codes: IEA electronic annotation

Genes annotated directly (1):
- NKX2-5 (NK2 homeobox 5): involved in, IEA

Further genes annotated to more specific terms (1):
GATA4

GO term: septum secundum development
The progression of the septum secundum over time, from its initial formation to the mature structure.
Identifier: GO:0003285
Parent terms: is a atrial septum development
Child terms with annotated genes: atrial septum secundum morphogenesis (1)
